Organism: Rattus norvegicus
Source: Rat Genome Database disease ontology annotations
Evidence codes: ISO sequence orthology

Genes annotated directly (1):
- Grem1 (gremlin 1, DAN family BMP antagonist): ISO from ClinVar PMID:25741868

Further genes annotated to more specific terms (4):
Ctnna1, Brca2, Brca1, Bmpr1a

Disease: hereditary mixed polyposis syndrome
An intestinal disease characterized by a mixture of hyperplastic, atypical juvenile and adenomatous polyps that are associated with an increased risk of developing colorectal cancer when untreated.
Identifier: DOID:0111684
Synonyms: HMPS
Parent terms: is a familial adenomatous polyposis
Child terms with annotated genes: hereditary mixed polyposis syndrome 1 (3); hereditary mixed polyposis syndrome 2 (1)
